Relations of Homo sapiens TAF9 in curated interaction databases, through Pathway Commons

TAF9 interacts with AHR (BioGRID) [PMID 15641800]; ALDH3B1 (BioGRID) [PMID 26186194]; ANK2 (IntAct/BioGRID) [PMID 20195357]; APP (IntAct/BioGRID) [PMID 20195357, 21832049]; ATP5ME (IntAct) [PMID 20195357]; ATXN7 (IntAct/BioGRID) [PMID 15932940, 24981860]; ATXN7L2 (BioGRID) [PMID 24981860]; ATXN7L3 (IntAct/BioGRID) [PMID 24981860, 26186194, 27601583, 28514442, 33961781]; AURKA (IntAct/BioGRID) [PMID 26496610]; BRD2 (BioGRID) [PMID 31753913]; BRD3 (BioGRID) [PMID 30554943, 31753913]; BRD4 (BioGRID) [PMID 32416067]; BTBD8 (IntAct/BioGRID) [PMID 26496610]; C4A (IntAct) [PMID 20195357]; CD14 (IntAct/BioGRID) [PMID 26496610]; CEBPB (BioGRID/HPRD) [PMID 10821850]; CHD2 (BioGRID) [PMID 26344197]; CHD4 (IntAct) [PMID 20195357]; CIITA (BioGRID) [PMID 9177216]; CLEC16A (BioGRID) [PMID 36538041]; COIL (IntAct/BioGRID/HPRD) [PMID 16079131, 16713569]; DHX8 (BioGRID) [PMID 22939629]; DR1 (BioGRID) [PMID 24981860]; DRAP1 (IntAct/BioGRID) [PMID 16189514, 16713569, 21516116, 25416956, 32296183]; DUSP23 (BioGRID) [PMID 28675297].
TAF9 interacts with EDC4 (BioGRID) [PMID 24981860]; EEF1A1 (IntAct/BioGRID/HPRD) [PMID 16169070]; EGLN3 (BioGRID) [PMID 26972000]; EHBP1 (IntAct) [PMID 20195357]; ELF3 (BioGRID/HPRD) [PMID 10821850]; ELP2 (BioGRID) [PMID 26344197]; EN1 (IntAct/BioGRID) [PMID 35140242]; ENG (IntAct/BioGRID) [PMID 31540324]; ENY2 (BioGRID) [PMID 24981860]; ESR1 (IntAct/BioGRID) [PMID 31527615]; ESR2 (BioGRID) [PMID 29509190]; FBL (BioGRID) [PMID 17636026, 22939629]; FBLN1 (BioGRID) [PMID 21988832]; FBXW7 (BioGRID) [PMID 25720964]; FEV (IntAct/BioGRID) [PMID 35140242]; FEZ1 (IntAct/BioGRID) [PMID 20195357]; FKBP4 (BioGRID) [PMID 22939629]; FOXL1 (BioGRID) [PMID 25609649]; FOXS1 (BioGRID) [PMID 25609649]; GALNT6 (BioGRID) [PMID 21988832]; GLI1 (BioGRID) [PMID 26282181]; GLI2 (BioGRID) [PMID 26282181]; GLI3 (BioGRID) [PMID 26282181]; GTF2B (DIP/BioGRID) [PMID 7597030, 9611234]; H3-4 (BioGRID) [PMID 17884155, 20850016].
TAF9 interacts with H3C1 (IntAct/BioGRID) [PMID 29568061]; H3C10 (IntAct/BioGRID) [PMID 29568061]; H3C11 (IntAct/BioGRID) [PMID 29568061]; H3C12 (IntAct/BioGRID) [PMID 29568061]; H3C2 (IntAct/BioGRID) [PMID 29568061]; H3C3 (IntAct/BioGRID) [PMID 29568061]; H3C4 (IntAct/BioGRID) [PMID 29568061]; H3C6 (IntAct/BioGRID) [PMID 29568061]; H3C7 (IntAct/BioGRID) [PMID 29568061]; H3C8 (IntAct/BioGRID) [PMID 29568061]; H4C1 (DIP/BioGRID) [PMID 8598932, 30804502]; H4C11 (DIP/BioGRID) [PMID 8598932, 30804502]; H4C12 (DIP/BioGRID) [PMID 8598932, 30804502]; H4C13 (DIP/BioGRID) [PMID 8598932, 30804502]; H4C14 (DIP/BioGRID) [PMID 8598932, 30804502]; H4C15 (DIP/BioGRID) [PMID 8598932, 30804502]; H4C16 (DIP/BioGRID) [PMID 8598932, 30804502]; H4C2 (DIP/BioGRID) [PMID 8598932, 30804502]; H4C3 (DIP/BioGRID) [PMID 8598932, 30804502]; H4C4 (DIP/BioGRID) [PMID 8598932, 30804502]; H4C5 (DIP/BioGRID) [PMID 8598932, 30804502]; H4C6 (DIP/BioGRID) [PMID 8598932, 30804502]; H4C8 (DIP/BioGRID) [PMID 8598932, 30804502]; H4C9 (DIP/BioGRID) [PMID 8598932, 30804502]; HAUS6 (IntAct) [PMID 20195357].
TAF9 interacts with HCFC1 (HPRD) [PMID 7597030]; HEXIM1 (BioGRID) [PMID 29845934]; HNF4A (IntAct/BioGRID) [PMID 9792714, 35140242]; HNRNPCL2 (BioGRID) [PMID 33961781]; HSF1 (BioGRID/HPRD) [PMID 10821850]; IKZF1 (BioGRID) [PMID 35583604]; IKZF3 (BioGRID) [PMID 35583604]; KAT14 (BioGRID) [PMID 24981860]; KAT2A (DIP/BioGRID/HPRD) [PMID 11406595, 11564863, 12660246, 17967894, 20946988, 24981860 and 1 more]; KAT2B (IntAct/BioGRID/HPRD) [PMID 9674425, 11564863, 12601814, 24981860, 31753913]; KLF3 (IntAct/BioGRID) [PMID 35140242]; KLF6 (IntAct/BioGRID) [PMID 17636026, 35140242]; KLF8 (IntAct/BioGRID) [PMID 35140242]; KMT2A (BioGRID/HPRD) [PMID 10821850, 12453419]; KPNA1 (IntAct/BioGRID/HPRD) [PMID 16713569, 25416956]; KPNA6 (IntAct/BioGRID/HPRD) [PMID 16713569, 32296183]; KRR1 (BioGRID) [PMID 33961781]; LAMTOR5 (BioGRID) [PMID 25416956]; LDLRAD1 (BioGRID) [PMID 33961781]; LLGL2 (IntAct/BioGRID) [PMID 26496610]; MAGEA9 (BioGRID) [PMID 33961781]; MAGEA9B (BioGRID) [PMID 33961781]; MAGEC2 (BioGRID) [PMID 29257297]; MAX (DIP) [PMID 12660246]; MBIP (BioGRID) [PMID 24981860].
TAF9 interacts with MED26 (IntAct/BioGRID) [PMID 21729782]; MEPCE (BioGRID) [PMID 29845934]; MYB (IntAct/BioGRID) [PMID 35140242]; MYC (IntAct/DIP/BioGRID) [PMID 12660246, 30415952, 35140242, 36424410]; MYCL (BioGRID) [PMID 28514442]; NCOA2 (IntAct/BioGRID) [PMID 20195357]; NCOR1 (BioGRID) [PMID 9611234]; NDRG1 (BioGRID) [PMID 25416956]; NFATC2 (BioGRID) [PMID 10821850]; NOP58 (IntAct) [PMID 17636026]; NR1D2 (BioGRID) [PMID 9611234]; NR2C2 (BioGRID) [PMID 30463901]; NUFIP1 (BioGRID) [PMID 17636026]; PELP1 (IntAct) [PMID 20195357]; PJA1 (BioGRID) [PMID 21461837]; PLEKHA4 (BioGRID) [PMID 31091453]; PML (BioGRID) [PMID 34795231]; RAF1 (BioGRID) [PMID 36244648]; RBM48 (IntAct/BioGRID/HPRD) [PMID 16169070]; RELA (BioGRID) [PMID 15489227]; RIGI (BioGRID) [PMID 32513696]; RNF138 (IntAct/BioGRID/HPRD) [PMID 16713569]; RPL26 (IntAct) [PMID 20195357]; RPL35 (IntAct) [PMID 20195357]; RPS14 (IntAct/BioGRID/HPRD) [PMID 16189514, 16713569, 23246961, 25416956, 28514442, 33961781].
TAF9 interacts with RPS24 (IntAct/BioGRID) [PMID 20195357]; RUVBL1 (BioGRID) [PMID 17636026]; RUVBL2 (BioGRID) [PMID 17636026]; SERINC1 (IntAct) [PMID 20195357]; SF3B3 (BioGRID/HPRD) [PMID 11406595, 11564863, 12601814, 35271311]; SF3B5 (BioGRID) [PMID 35271311]; SGF29 (IntAct/BioGRID) [PMID 24981860, 33961781]; SIN3A (BioGRID) [PMID 12453419]; SMARCA2 (BioGRID) [PMID 12453419]; SMARCA4 (IntAct) [PMID 20195357]; SNW1 (IntAct) [PMID 20467437]; SP7 (IntAct/BioGRID) [PMID 35140242]; SPATA25 (BioGRID) [PMID 33961781]; STX12 (IntAct) [PMID 20195357]; SUGP1 (IntAct) [PMID 20195357]; SUPT20H (BioGRID) [PMID 24981860, 33961781]; SUPT3H (BioGRID/HPRD) [PMID 9674425, 11406595, 11564863, 12601814, 17967894, 24981860]; SUPT7L (BioGRID/HPRD) [PMID 11564863, 17967894, 24981860]; TADA1 (BioGRID/HPRD) [PMID 11564863, 24981860, 26186194, 28514442, 33961781]; TADA2A (BioGRID/HPRD) [PMID 9674425, 24981860]; TADA2B (BioGRID) [PMID 24981860, 26186194, 28514442, 33961781]; TADA3 (BioGRID/HPRD) [PMID 9674425, 11406595, 11564863, 24981860]; TAF1 (BioGRID/HPRD) [PMID 11564863, 14580349, 29111974, 31753913]; TAF10 (IntAct/DIP/BioGRID/HPRD) [PMID 9674425, 11406595, 11564863, 12601814, 14580349, 17643375 and 5 more]; TAF11 (BioGRID) [PMID 29111974].
TAF9 interacts with TAF12 (IntAct/DIP/BioGRID/HPRD) [PMID 9674425, 11406595, 11564863, 12601814, 23292512, 24981860 and 2 more]; TAF13 (BioGRID) [PMID 17643375, 22939629]; TAF1L (BioGRID) [PMID 22939629]; TAF2 (BioGRID/HPRD) [PMID 7597030, 11406595, 11564863, 12601814, 14580349, 22939629]; TAF3 (BioGRID) [PMID 33961781]; TAF4 (IntAct/DIP/BioGRID/HPRD) [PMID 11406595, 11564863, 12601814, 22939629, 23292512, 26344197]; TAF5 (IntAct/DIP/BioGRID/HPRD) [PMID 9045704, 11406595, 11564863, 12601814, 17355863, 22939629 and 2 more]; TAF5L (BioGRID/HPRD) [PMID 9674425, 11406595, 11564863, 12601814, 24981860]; TAF6 (BIND/IntAct/DIP/BioGRID/HPRD) [PMID 7597030, 9045704, 9611234, 11406595, 11564863, 12453419 and 7 more]; TAF6L (IntAct/BioGRID/HPRD) [PMID 9674425, 11406595, 11564863, 12601814, 16713569, 24981860 and 4 more]; TAF7 (BioGRID/HPRD) [PMID 11564863, 14580349, 22939629, 26344197, 29111974]; TAF7L (BioGRID) [PMID 28514442, 33961781]; TAF8 (IntAct/DIP/BioGRID/HPRD) [PMID 14580349, 23292512, 26186194, 28514442, 33961781]; TAF9B (BioGRID) [PMID 15899866, 24981860]; TBCA (IntAct/BioGRID) [PMID 20195357]; TBP (IntAct/BioGRID/HPRD) [PMID 9153318, 9674425, 11564863, 17967894, 19240132, 22939629 and 1 more]; TERF2IP (BioGRID) [PMID 34079125]; TFEB (BioGRID) [PMID 28514442, 33961781]; TIPARP (BioGRID) [PMID 35439318]; TP53 (DIP/BioGRID/HPRD) [PMID 7761466, 7809597, 10601022, 11278372, 18250150, 26282181]; TRA2A (IntAct) [PMID 20195357]; TRIM28 (BioGRID) [PMID 29955894]; TRPC5 (BioGRID) [PMID 28514442]; TRRAP (BioGRID/HPRD) [PMID 11406595, 11564863, 12601814, 24981860, 35271311]; UBA1 (IntAct/BioGRID/HPRD) [PMID 16713569].
TAF9 interacts with UBE2Q2 (IntAct) [PMID 20195357]; UBXN1 (IntAct) [PMID 20195357]; USP22 (IntAct/BioGRID) [PMID 19615732, 24981860, 35271311]; USP27X (BioGRID) [PMID 24981860]; WDR5 (IntAct) [PMID 15960975]; YEATS2 (BioGRID) [PMID 24981860]; YIPF5 (IntAct/BioGRID) [PMID 26496610]; YWHAE (IntAct) [PMID 10449590]; YY1 (IntAct/BioGRID) [PMID 35140242]; ZCCHC10 (BioGRID) [PMID 33961781]; ZZZ3 (BioGRID) [PMID 24981860].
TAF9 is affected by zinc atom (IntAct) [PMID 9603525, 10373431, 10591645, 11406595, 11564863, 14681455 and 12 more].
TAF9 is in a complex with ADA (CORUM) [PMID 26468280]; ASH2L (CORUM) [PMID 15960975]; ATXN7 (IntAct/CORUM) [PMID 9603525, 10373431, 10591645, 11406595, 11564863, 12601814 and 15 more]; ATXN7L1 (CORUM) [PMID 26468280]; ATXN7L2 (CORUM) [PMID 26468280]; ATXN7L3 (IntAct/CORUM) [PMID 9603525, 10373431, 10591645, 11406595, 11564863, 14681455 and 14 more]; BRCA1 (CORUM) [PMID 16260778]; C17orf49 (CORUM) [PMID 15960975]; CHD3 (CORUM) [PMID 12453419]; CHD8 (CORUM) [PMID 15960975]; CPSF2 (CORUM) [PMID 12453419]; E2F6 (CORUM) [PMID 15960975]; EFTUD2 (CORUM) [PMID 12453419]; ENY2 (IntAct/CORUM) [PMID 9603525, 10373431, 10591645, 11406595, 11564863, 14681455 and 13 more]; GTF2A1 (CORUM) [PMID 2247058]; GTF2A2 (CORUM) [PMID 2247058]; GTF2B (CORUM) [PMID 2247058]; HCFC1 (CORUM) [PMID 15960975]; HDAC1 (CORUM) [PMID 12453419]; HDAC2 (CORUM) [PMID 12453419]; HSPA4 (CORUM) [PMID 15960975]; INO80C (CORUM) [PMID 15960975]; KANSL1 (CORUM) [PMID 15960975]; KAT2A (IntAct/CORUM) [PMID 9603525, 9726987, 10373431, 10591645, 11406595, 11564863 and 18 more]; KAT2B (IntAct/CORUM) [PMID 9674425, 9880483, 9885574, 10637607, 11564863, 14681455 and 13 more].
TAF9 is in a complex with KAT8 (CORUM) [PMID 15960975]; KDM1A (CORUM) [PMID 12453419]; KMT2A (CORUM) [PMID 12453419, 15960975]; KMT2D (CORUM) [PMID 15960975]; LAS1L (CORUM) [PMID 15960975]; MBD3 (CORUM) [PMID 12453419]; MCRS1 (CORUM) [PMID 15960975]; MGAM (CORUM) [PMID 15960975]; MSH2 (CORUM) [PMID 16260778]; MSH6 (CORUM) [PMID 16260778]; MTA2 (CORUM) [PMID 12453419]; PELP1 (CORUM) [PMID 15960975]; PHF20 (CORUM) [PMID 15960975]; PRPF31 (CORUM) [PMID 15960975]; RAN (CORUM) [PMID 12453419]; RBBP4 (CORUM) [PMID 12453419]; RBBP5 (CORUM) [PMID 12453419, 15960975]; RBBP7 (CORUM) [PMID 12453419]; RNF2 (CORUM) [PMID 15960975]; RUVBL1 (CORUM) [PMID 15960975]; SAP130 (CORUM) [PMID 18838386]; SAP18 (CORUM) [PMID 12453419]; SAP30 (CORUM) [PMID 12453419]; SENP3 (CORUM) [PMID 15960975]; SETD1A (CORUM) [PMID 15960975].
TAF9 is in a complex with SF3B3 (IntAct/CORUM) [PMID 9603525, 10373431, 10591645, 11564863, 12601814, 14681455 and 13 more]; SF3B5 (IntAct) [PMID 11564863, 14681455, 15115762, 18206972, 18250150, 18936164 and 8 more]; SGF29 (IntAct/CORUM) [PMID 11564863, 14681455, 15115762, 18206972, 18250150, 18838386 and 10 more]; SIN3A (CORUM) [PMID 12453419]; SMARCA2 (CORUM) [PMID 12453419]; SMARCA5 (CORUM) [PMID 12453419]; SMARCB1 (CORUM) [PMID 12453419]; SMARCC1 (CORUM) [PMID 12453419]; SMARCC2 (CORUM) [PMID 12453419]; SUPT20H (IntAct/CORUM) [PMID 11564863, 14681455, 15115762, 18206972, 18250150, 18838386 and 10 more]; SUPT3H (IntAct/CORUM) [PMID 9603525, 9674425, 9726987, 9880483, 9885574, 10373431 and 23 more]; SUPT7L (IntAct/CORUM) [PMID 11564863, 14681455, 15115762, 18206972, 18250150, 18838386 and 10 more]; SYMPK (CORUM) [PMID 12453419]; TADA1 (IntAct/CORUM) [PMID 11564863, 14681455, 15115762, 18206972, 18250150, 18838386 and 9 more]; TADA2A (IntAct/CORUM) [PMID 9674425, 9880483, 9885574, 10637607, 14681455, 17694077]; TADA2B (IntAct/CORUM) [PMID 11564863, 14681455, 15115762, 18206972, 18250150, 18838386 and 10 more]; TADA3 (IntAct/CORUM) [PMID 9603525, 9674425, 9880483, 9885574, 10373431, 10591645 and 22 more]; TAF1 (IntAct/CORUM) [PMID 2247058, 7729427, 8663456, 8858156, 8890175, 9603525 and 16 more]; TAF10 (IntAct/CORUM) [PMID 2247058, 7729427, 8663456, 8858156, 8890175, 9603525 and 37 more]; TAF11 (IntAct/CORUM) [PMID 2247058, 7729427, 8663456, 8858156, 8890175, 9045704 and 15 more]; TAF12 (IntAct/CORUM) [PMID 2247058, 7729427, 8663456, 8858156, 8890175, 9603525 and 37 more]; TAF13 (IntAct/CORUM) [PMID 2247058, 7729427, 8858156, 8890175, 9603525, 9695952 and 11 more]; TAF15 (CORUM) [PMID 8890175]; TAF2 (IntAct/CORUM) [PMID 2247058, 9603525, 9695952, 9836642, 10373431, 10591645 and 16 more]; TAF3 (IntAct/CORUM) [PMID 2247058, 9695952, 12237304, 14681455, 16531235, 19308322 and 5 more].
TAF9 is in a complex with TAF4 (IntAct/CORUM) [PMID 2247058, 7729427, 8663456, 8858156, 8890175, 9603525 and 21 more]; TAF4B (IntAct/CORUM) [PMID 8858156, 9695952, 12237304, 14681455, 16531235, 19308322 and 5 more]; TAF5 (IntAct/CORUM) [PMID 2247058, 7729427, 8663456, 8858156, 8890175, 9045704 and 21 more]; TAF5L (IntAct/CORUM) [PMID 9603525, 9674425, 9880483, 9885574, 10373431, 10591645 and 22 more]; TAF6 (IntAct/CORUM) [PMID 2247058, 7729427, 8663456, 8858156, 8890175, 9045704 and 23 more]; TAF6L (IntAct/CORUM) [PMID 9603525, 9674425, 9880483, 9885574, 10373431, 10591645 and 20 more]; TAF7 (IntAct/CORUM) [PMID 2247058, 7729427, 8663456, 8858156, 8890175, 9603525 and 19 more]; TAF8 (IntAct) [PMID 9695952, 12237304, 14681455, 16531235, 19308322, 23292512 and 4 more]; TAF9B (CORUM) [PMID 15899866, 26468280]; TBP (IntAct/CORUM) [PMID 2247058, 7729427, 8663456, 8858156, 8890175, 9045704 and 16 more]; TEX10 (CORUM) [PMID 15960975]; TRRAP (IntAct/CORUM) [PMID 9603525, 9674425, 9880483, 9885574, 10373431, 10591645 and 22 more]; USP22 (IntAct/CORUM) [PMID 9603525, 10373431, 10591645, 11406595, 11564863, 14681455 and 14 more]; WDR5 (CORUM) [PMID 12453419, 15960975].